nucleotide-excision repair, DNA damage recognition (GO:0000715)
Homo sapiens, miEAA, GO Annotations indirect mature

microRNAs (3):
- hsa-miR-373-3p
- hsa-miR-192-5p
- hsa-miR-210-3p
